# MEF2B (myocyte enhancer factor 2B)

Organism: Homo sapiens
Source: ChEA3 tissue library, prostate
Content: genes co-expressed with the factor in samples of this tissue

Co-expressed genes (300):
FBXW9, NR1H2, R3HDM4, EPOR, ZNF837, COASY, SLC25A39, REEP4, SF3A2, ZNF524, CDK2AP2, ISOC2, ABHD8, SSBP4, SNAPC2, DDA1, FASTK, ECSIT, IKBKG, PBX4, AAR2, SLC25A5, PRKCSH, ATP13A1, MRPL10,
MAP2K2, MRPL38, TAFAZZIN, RHBDD2, PNPLA6, GMEB2, CCDC116, AKT1S1, MYDGF, PIH1D1, ZNF581, TRABD, RP11-468E2.6, LMAN2, ARF5, LSR, CHERP, SDHAF1, MIF, ZNF653, NR2F6, YTHDF1, GET3, UBXN1, MYPOP,
PDXP, UBL4A, PPFIA3, GID8, SRP68, MACROD1, STARD3, RPL18A, MVB12A, CPNE1, GAS2L1, NDUFB7, VMO1, SELENOO, MRPL49, TRIM28, ICAM3, MKS1, SLC39A7, INTS15, BABAM1, NDOR1, SPATA2, XAB2, DOLPP1,
THEM6, ERGIC3, YIF1A, ARF1, COMMD7, C22orf15, LPAR2, LIME1, ACOT8, NPEPL1, RAD23A, TAB1, SGTA, RPS9, TMUB1, MRPS16, NT5DC2, MLF2, CLPP, CTD-3214H19.4, PTGES2, RP1-89D4.1, DNAL4, GMIP, SPINT1,
TRIR, TM9SF4, ZNF212, SIRT6, TMEM31, ZFPL1, BCL2L12, HSPBP1, CDPF1, ELAVL1, STXBP2, BCAP31, YIF1B, COPE, RPL8, GBA2, BUD23, RP11-146E13.5, POR, DNAAF3, PEMT, RP4-539M6.19, NT5C3B, STK11, EMC6,
MAP2K7, BRME1, MPG, ZP3, SNRPB, TOR2A, WIZ, UNC93B1, BANF1, SLC35B1, AP2M1, MRPL4, GPAA1, TSC22D4, ERH, TARBP2, CHCHD10, PPP1CA, ACSS2, LY6E, HMBS, SMIM45, MANBAL, CYC1, CHTF18,
EIF3D, GAA, EIF4A3, MRPL12, CC2D1A, WRAP53, SACK1D, C20orf96, CMC4, RP4-604G5.3, POGLUT2, RCC1, YDJC, RPA1, ABCF3, KLHDC3, ASCC2, ZNF598, DDX41, SF3A1, SUMO2, VPREB3, GRINA, NHERF2, RNF126,
HNRNPL, RAB5IF, TBL2, PRDX4, NOA1, PRELID1, DDX49, RPS19BP1, FDXR, RPL24P2, COPZ1, SDR39U1, CCDC106, ACTR5, FLYWCH2, CYB561, CSNK1G2, FBXL6, TMEM187, RANBP3, MOSPD3, ADRM1, FITM1, CNN2P1, ATG4D,
HACL2, MIGA2, SKA3, TAF6L, LA16C-60H5.7, AOC2, ALKBH5, ABITRAM, B3GAT3, EMD, PIK3R2, EPHB4, NDUFV1, U2AF2, SLC10A3, FARSA, USP2, UBE2M, NUP62, ZNF408, SLC39A9, ATP5MC1P4, BACC1, SLC39A3, BBLN,
DDX39A, GANAB, ELK1, ADAT3, SLC52A2, TMEM203, RPUSD1, ZCCHC3, RFNG, NUBP2, KRT10, RPN2, FKBP8, TMEM9, UBAC2, PRELID1P1, POP7, EEF2, ZNF511, NDUFB11, SLC33A2, SCYL1, TIMM44, EIF4H, SCAND1,
METTL26, NINJ1, MTFP1, EOLA2, COMMD5, SNRPA, TNPO2, IFT52, LSM4, POLE3, RP11-651P23.4, GPR108, CKS2, NSMCE3, PYCR1, SNRPC, ST14, TM9SF1, PSMD13, ARL2, SCAF1, POLR2E, PCIF1, KCNK5, BRAT1,
PPP6R1, MBOAT7, ARL16, AIP, ZDHHC5, SURF4, PEX16, NELFCD, NAT9, RGP1, GPS1, CENPB, RCN3, FBXW5, GNA11, CDC37, TBKBP1, ZNF358, MRPL34, FIZ1, APEX2, DPM2, CDK9, FAM174C, FAM32A
